PMC8004153 F1
Homo sapiens, Enrichr library PFOCR Pathways 2023

Study: PMC8004153
Set type: genes read from a pathway figure of a published paper
Resource: https://pfocr.wikipathways.org/

Genes (9):
- SMAD1 (SMAD family member 1)
- SMAD2 (SMAD family member 2)
- SMAD3 (SMAD family member 3)
- SMAD4 (SMAD family member 4)
- SMAD5 (SMAD family member 5)
- SMAD6 (SMAD family member 6)
- SMAD7 (SMAD family member 7)
- SMURF1 (SMAD specific E3 ubiquitin protein ligase 1)
- SMURF2 (SMAD specific E3 ubiquitin protein ligase 2)
